Organism: Homo sapiens
Source: Harmonizome dataset GO Biological Process Annotations 2015
Set type: biological process

Genes (20):
ARL6IP5, CLN8, HTT, KCNJ10, PRAF2, PSEN1, SLC17A6, SLC17A7, SLC17A8, SLC1A1, SLC1A2, SLC1A3, SLC1A6, SLC1A7, SLC25A12, SLC25A13, SLC25A22, SLC38A7, SLC6A1, SLC7A11

Gene set: acidic amino acid transport
The directed movement of acidic amino acids, amino acids with a pH below 7, into, out of or within a cell, or between cells, by means of some agent such as a transporter or pore. (Gene Ontology, GO_0015800)
Link: http://amigo.geneontology.org/amigo/term/GO:0015800
